Organism: Homo sapiens
Source: Enrichr library ENCODE Histone Modifications 2015
Set type: genes marked by a histone modification in a cell type, from ChIP-seq
Resource: http://genome.ucsc.edu/ENCODE/downloads.html

Genes (1583):
AADAC, AANAT, AATF, ABCA13, ABCA17P, ABCA3, ABCC10, ABCC11, ABCC4, ABHD3, ACADM, ACBD4, ACMSD, ACOT12, ACOT13, ACOT2, ACOX2, ACRBP, ACSF2, ACSM1, ACSM3, ACTL8, ACYP2, ADAM18, ADAM20,
ADAM28, ADAR, ADCY5, ADCY7, ADGRG6, ADNP, ADNP2, ADORA2A-AS1, ADRA1B, ADSS2, AEBP2, AGGF1, AGRN, AGT, AHR, AICDA, AIP, AK2, AK8, AKAP10, AKAP11, AKAP19, AKR1D1, AKR1E2, ALDH1L1,
ALDH1L2, ALDH2, ALG1L1P, ALKBH2, AMN1, ANKRD1, ANKRD18DP, ANKRD30BL, ANKRD34A, ANKRD54, ANKS6, ANO2, ANO4, ANO8, ANP32AP1, ANP32D, ANPEP, AP1B1P1, AP1S1, AP5B1, APCDD1L, APRG1, ARF5, ARFGAP3, ARHGAP30,
ARHGAP39, ARID1A, ARL2, ARL2-SNX15, ARMC9, ARRB2, ART1, ASCC3, ATF7IP, ATF7IP2, ATG16L1, ATG4B, ATL3, ATMIN, ATP9B, ATXN7L3B, AURKC, AVPR1A, B3GALNT1, B3GALT1, B3GALT6, B3GLCT, B4GALNT2, B4GALT4, BAAT,
BAIAP2L1, BASP1P1, BBOX1, BDH1, BDKRB1, BIRC8, BOK, BOK-AS1, BOLL, BPIFA2, BPIFB2, BRCA1, BRD1, BRME1, BSDC1, BSG, BTD, C10orf88, C15orf40, C16orf54, C16orf78, C19orf18, C19orf38, C1orf174, C1orf52,
C1orf74, C1QA, C1QL1, C1RL, C1RL-AS1, C1S, C2CD4A, C2CD4B, C2CD4C, C3P1, C6orf52, C7orf25, CAAP1, CABIN1, CABP5, CACNG5, CALM3, CANT1, CAP2, CARD8, CARD8-AS1, CASP2, CAT, CATSPER2, CATSPERE,
CBR1, CBX1, CBX4, CC2D1A, CCDC126, CCDC144A, CCDC144BP, CCDC166, CCDC167, CCDC169, CCDC169-SOHLH2, CCDC177, CCDC185, CCDC30, CCDC54, CCDC59, CCDC82, CCDC85B, CCDC87, CCER1, CCK, CCL14, CCL18, CCN1, CCN2,
CCNQP1, CCNT1, CCR3, CCR7, CCS, CCSAP, CD14, CD163L1, CD200R1L, CD248, CD300LD-AS1, CD33, CD47, CD69, CD7, CDC16, CDC27, CDC42EP4, CDC50B, CDH1, CDIP1, CDK10, CDK5RAP3, CDRT15P3, CEACAM21,
CEACAM5, CELSR1, CENATAC, CEP15, CEP41, CEP72, CERS5, CERS6, CFAP144P1, CFAP157, CFAP47, CFAP57, CFAP91, CFHR4, CHCHD4, CHD1L, CHEK2P2, CHI3L1, CHMP3, CHODL, CHRM3, CHRNA3, CHST2, CHTOP, CIMAP1A,
CKLF, CKLF-CMTM1, CLCA3P, CLDN23, CLEC4C, CLEC4E, CLEC6A, CLEC9A, CLTB, CMA1, CMTM8, CMYA5, CNGA1, CNGA4, CNR2, CNTD1, COA3, COMMD6, COMMD9, COX10, COX17, COX8C, CPEB1, CPM, CR1L,
CRACD, CRY1, CRYBA4, CRYGN, CSAD, CSDE1, CSF2RA, CSNK1A1L, CSPG5, CSRP3, CST13P, CTAGE1, CTBP1, CTBP1-DT, CTDSPL, CUL4B, CYB5A, CYBC1, CYP17A1, CYP1B1-AS1, CYP27C1, CYP2F1, CYP2J2, CYP4Z2P, CYP7A1,
CYTH4, DACT2, DARS1, DAZL, DCAF17, DCAF4L2, DCK, DCST1, DCST2, DDAH1, DDX11, DDX11L10, DDX11L2, DDX19B, DDX24, DDX25, DDX31, DDX43, DEFB108B, DEFB124, DEFB128, DEK, DELEC1, DGAT2, DGKQ,
DHCR7, DHRS13, DHX34, DHX40, DIABLO, DIO3, DLGAP5, DLK2, DMAC2L, DMRT2, DMRTB1, DNAAF1, DNAAF5, DNAH14, DNAH17, DNAJB6, DNALI1, DNMT3L, DOCK2, DOK7, DORIP1, DPEP2, DPH3P1, DPT, DUSP12,
DUSP23, EAF1, EAF2, EBLN3P, EBNA1BP2, ECT2, EDF1, EFCAB13, EHD2, EID2B, EIF1, EIF4E, EIF4E2, EIF5A2, ELFN1, ELOVL2, EMC10, EMC7, EML2, EPHX2, EPM2AIP1, EPS15L1, ERBB3, ERMN, ESPNL,
ESR2, ESRG, ESYT3, EVX2, EXO5, EXOC1, EXTL2, EZH1, F13B, FAAH, FABP6, FADD, FAM111A, FAM117A, FAM120A2P, FAM163A, FAM174B, FAM181A, FAM215A, FAM225A, FAM225B, FAM43A, FAM47C, FAM90A10, FAM90A20,
FANCA, FANK1, FBLL1, FCN1, FEM1C, FETUB, FGF23, FGF6, FGF8, FHAD1, FIBP, FILIP1L, FLJ36000, FLJ39080, FLJ43826, FLJ46361, FLT3, FMNL3, FMO4, FN3K, FNDC1, FNDC3A, FOXD2, FOXD2-AS1, FOXN2,
FOXO3B, FOXRED2, FRG1, FRRS1L, FTMT, FUCA1, FUNDC2P2, FZD10, FZD10-AS1, FZD2, FZD8, GAD1, GALNT14, GALNT3, GALNT4, GARIN5A, GATAD2A, GCA, GCC1, GCLC, GCNT1, GCSH, GEMIN4, GFRA4, GGCT,
GIGYF1, GJB7, GLIPR1L2, GLO1, GLS2, GLT6D1, GLTPD2, GLUD2, GNA13, GOLGA2P5, GORASP2, GP1BB, GPATCH2L, GPR180, GPR50, GPR82, GSS, GSTA5, GSTM3, GTF3C2, GTF3C4, GTF3C5, GTPBP3, GTSF1L, GUCY1B1,
GUCY2D, GVINP1, GZMH, H1-1, H1-6, H1-7, H2AC2P, H2AX, H3-3B, H3-4, H3C1, H3C6, H4C1, H4C12, H4C3, H4C6, H4C7, HACL1, HAO1, HAUS3, HCCS, HCN3, HDAC2, HELZ2, HERPUD2,
HES6, HIVEP1, HLTF, HMGB3P1, HMOX2, HOXA4, HOXA7, HOXC10, HOXD10, HOXD12, HOXD13, HPDL, HPR, HPS3, HSDL1, HSP90AA6P, HSPA2, HTR1A, HTR1F, HYAL1, HYDIN, HYKK, HYLS1, ID2, ID2B,
IFI27L1, IFI44, IFNB1, IFT27, IFT70A, IFT70B, IFT88, IGF1, IGFL2, IGSF11, IHO1, IKZF3, IL36B, IL3RA, ILKAP, INGX, IQCB1, IQCF1, IQCF2, IQCF3, IQCF4P, IQCF6, IQSEC1, IRAG1-AS1, IRAK4,
IRX2, IRX4, ITPRID1, JAKMIP1, JPH4, JRK, JRKL, JUN, KBTBD7, KCNA1, KCNA10, KCNA3, KCNJ18, KCNQ1OT1, KDM3A, KDM3B, KDSR, KGD4, KHDC3L, KHDRBS1, KHSRP, KIAA1143, KIF15, KIF2C, KLF14,
KLF15, KLHL25, KLHL27, KLHL28, KLHL35, KLHL9, KLK11, KLKB1, KLKP1, KLRC1, KLRD1, KLRF1, KRT2, KRT32, KRT37, KRT38, KRT82, KRTAP1-1, KRTAP10-1, KRTAP10-11, KRTAP10-4, KRTAP10-5, KRTAP10-8, KRTAP10-9, KRTAP12-2,
KRTAP12-3, KRTAP12-4, KRTAP19-2, KRTAP4-6, KRTAP5-6, KRTAP5-9, KRTAP7-1, KRTAP9-8, L2HGDH, LACTB, LAYN, LBR, LCMT2, LDHB, LEMD3, LEP, LGALS12, LGR6, LHX8, LIFR, LILRB1, LILRP2, LINC00207, LINC00226, LINC00239,
LINC00272, LINC00273, LINC00304, LINC00310, LINC00327, LINC00466, LINC00472, LINC00473, LINC00477, LINC00612, LINC00652, LINC00851, LINC01148, LINC01554, LINC01555, LINC01559, LINC01587, LINC02875, LINC03040, LIPA, LIPT2, LITAF, LMBR1L, LOC100128076, LOC100128675,
LOC100129269, LOC100129361, LOC100130386, LOC100130950, LOC100131257, LOC100131347, LOC100132273, LOC100132526, LOC100133612, LOC100133957, LOC100287718, LOC100287944, LOC100288524, LOC100289187, LOC100289211, LOC100292680, LOC100499183, LOC100499194, LOC100499466, LOC100500773, LOC100505659, LOC100505687, LOC100505715, LOC100505738, LOC100505964,
LOC100505989, LOC100506012, LOC100506241, LOC100506305, LOC100506321, LOC100506334, LOC100506409, LOC100506422, LOC100506660, LOC100506730, LOC100506994, LOC100507050, LOC100507205, LOC100507351, LOC100507423, LOC100507433, LOC100526771, LOC100527964, LOC100631378, LOC113230, LOC143188, LOC144571, LOC158572, LOC201617, LOC253039,
LOC255411, LOC255512, LOC257358, LOC284023, LOC284551, LOC284578, LOC284801, LOC284998, LOC285359, LOC285484, LOC285577, LOC285768, LOC285819, LOC285972, LOC286083, LOC339166, LOC386758, LOC387647, LOC387895, LOC388387, LOC388946, LOC389791, LOC392364, LOC400680, LOC400752,
LOC401074, LOC401320, LOC402779, LOC440173, LOC440300, LOC440900, LOC440925, LOC442028, LOC641365, LOC641467, LOC644554, LOC644936, LOC647946, LOC648691, LOC650226, LOC653486, LOC654433, LOC728819, LOC729506, LOC729668, LOC729862, LOC729950, LOC730102, LOC730159, LOC90246,
LOC91948, LOC93622, LRG1, LRIF1, LRP12, LRRC59, LRRTM2, LSS, LTAP1, LTBP2, LY6K, LY6S-AS1, LZTFL1, M1AP, MACROD2, MAGEA11, MAGEB10, MAGEB2, MANBAL, MAP10, MAP3K20-AS1, MAP3K5, MAPDA, MATN3, MATR3,
MBNL1, MBNL1-AS1, MBOAT4, MCF2L2, MCIDAS, MCM3AP-AS1, MCUB, MED19, MEF2D, MEGF10, MEIOC, MELTF, MEPCE, METAP1, METTL25, METTL6, METTL8, MEX3D, MFAP1, MGAT4A, MGC27382, MGRN1, MIER2, MIF, MIF-AS1,
MIR1178, MIR124-2, MIR1247, MIR1260A, MIR127, MIR1275, MIR1283-1, MIR1301, MIR136, MIR148A, MIR153-1, MIR154, MIR1827, MIR1908, MIR23C, MIR3119-1, MIR3119-2, MIR3146, MIR3177, MIR3194, MIR323B, MIR339, MIR3614, MIR3648-1, MIR3651,
MIR3679, MIR3687, MIR3689A, MIR3689B, MIR3689C, MIR3689D1, MIR3689D2, MIR3689E, MIR3689F, MIR369, MIR377, MIR3911, MIR3914-1, MIR3914-2, MIR3920, MIR409, MIR410, MIR412, MIR4255, MIR4273, MIR4290, MIR4300, MIR4317, MIR432, MIR4420,
MIR4422, MIR4424, MIR4457, MIR4460, MIR4471, MIR4480, MIR4514, MIR4532, MIR4535, MIR4683, MIR4684, MIR4685, MIR4711, MIR4743, MIR4750, MIR4762, MIR4773-1, MIR4773-2, MIR4776-1, MIR4776-2, MIR485, MIR487A, MIR496, MIR504, MIR512-1,
MIR512-2, MIR518F, MIR519B, MIR519C, MIR520A, MIR520B, MIR523, MIR525, MIR526B, MIR541, MIR548AA2, MIR548F2, MIR548F5, MIR548G, MIR548I2, MIR548W, MIR551A, MIR561, MIR595, MIR645, MIR656, MIR658, MIR663A, MIR663B, MIR668,
MIR708, MIS18BP1, MKRN3, MLH1, MLH3, MLLT10P1, MOBP, MORC2, MPHOSPH6, MPP1, MPP3, MRGPRD, MROH7, MROH7-TTC4, MRPL57, MRPS14, MRPS24, MRPS25, MRS2P2, MS4A12, MS4A15, MS4A4A, MSL3B, MSMO1, MTVR2,
MUTYH, MVB12B, MXRA5, MYF6, MYH7B, MYLK-AS1, MYO15B, MYO1H, MYOD1, N4BP3, NABP2, NACA4P, NADK2, NAPSB, NARF, NAT2, NAT8B, NBR2, NCOA5, NDUFA6, NDUFS4, NDUFS8, NETO2, NEUROG1, NEXMIF,
NFU1, NLRP10, NLRP14, NLRP6, NME6, NMRAL1, NNAT, NOS3, NOTUM, NOX5, NPPC, NR1D1, NRBF2, NRBP2, NRG2, NSMCE4A, NT5C1A, NTMT2, NTRK2, NUAK1, NUBPL, NUDT13, NUDT19, NUP210P1, NUS1,
NXF3, NXPH2, OBI1, ODR4, OLFML3, ONECUT1, OPN3, OPRD1, OR10A5, OR10A6, OR10AD1, OR10H3, OR10H4, OR10J5, OR13C4, OR1A1, OR1F1, OR1L4, OR2AT4, OR2L13, OR2T1, OR4C16, OR4D5, OR4K17, OR51D1,
OR52L1, OR5AR1, OR5B3, OR5F1, OR6B2, OR7A10, OR7E5P, ORC5, OXR1, PAK1IP1, PAQR9, PARP11, PATE4, PAX9, PAXX, PCAT19, PCDH19, PCDH7, PCDH8, PCDHA1, PCDHA11, PCDHA13, PCDHA2, PCDHA3, PCDHA7,
PCDHAC1, PCDHB13, PCDHB2, PCDHB5, PCDHGA11, PCDHGA12, PCDHGA2, PCDHGA3, PCDHGA4, PCDHGA5, PCDHGA8, PCDHGA9, PCDHGB1, PCDHGB3, PCDHGB6, PCDHGB7, PCDHGB8P, PCP4L1, PDCD7, PDE4C, PDE4DIP, PDHX, PDIA3P1, PDIA5, PDRG1,
PDZD2, PER3, PFN3, PGA3, PGBD4, PGBD5, PGBDF, PGLYRP1, PHETA2, PHF20, PHF2P1, PHLDA2, PI4K2B, PIAS3, PIGK, PIGZ, PIMREG, PIP4P1, PITPNC1, PKDREJ, PKNOX1, PLA2G2F, PLAAT5, PLAC4, PLCD3,
PLD4, PLEKHA5, PLGRKT, PLSCR2, PLSCR4, PM20D1, PNPO, PODXL2, POLE4, POLR3GL, POM121L12, POM121L2, POU3F4, PPDPF, PPIG, PPM1F, PPP1R3B, PPP1R3D, PPP1R8, PPP2R2D, PRAME, PRDM2, PRDM8, PRDM9, PRECSIT,
PRG1, PRH1-PRR4, PRKACG, PRKAR1B, PRLH, PROB1, PROKR2, PRPH, PRR23B, PRR23C, PRSS22, PRSS3, PRSS38, PSCA, PSEN1, PSMB2, PSMB7, PSMD5, PSPC1, PTCH1, PTGES2, PTGS1, PTPN12, PTPRM, PUF60,
PUS1, PUS3, PUS7L, PXDNL, R3HCC1L, RAB21, RAB29, RAB37, RAB3D, RAB4A, RAD9B, RAMAC, RANBP17, RANBP6, RAP2A, RAPGEF1, RAPGEF5, RARRES2, RAX, RBM15B, RBM17, RBM33, RBMXL2, RBMXL3, RBP1,
RBP7, RBPJ, RDH16, REN, RESF1, RETNLB, REX1BD, RFK, RFLNA, RFPL2, RFWD3, RGS14, RGS22, RGS3, RHEB, RHEX, RIBC2, RIC8B, RILP, RIMBP2, RIMS4, RIOK2, RMP64, RNASE9, RNF113B,
RNF126, RNF130, RNF141, RNF2, RNF216, RNF216P1, RNF32, RNF32-DT, RNF41, RNPC3, RNU6ATAC, ROCK1P1, RP9P, RPA2, RPE, RPF1, RPIA, RPL39L, RPS6KA2, RSAD1, RSAD2, RTCA, RTL1, RTL5, RTL6,
S100A12, S100A13, S100A4, SACK1G, SAE1, SAGE1, SAMD14, SAMD15, SATL1, SAXO1, SBF1P1, SCARF1, SCGB1C1, SCGB3A2, SCLY, SDF2, SDF4, SDHAF4, SDR42E1, SEC23IP, SEMG1, SEPHS2, SERPINA9, SERPINF2, SETMAR,
SFI1, SFT2D2, SGTA, SH2D7, SHE, SHISAL2A, SHROOM2, SIGLECL1, SIPA1L1, SIRPD, SIVA1, SKA3, SKINT1L, SLA, SLAMF7, SLC13A3, SLC19A2, SLC22A12, SLC22A17, SLC25A3P1, SLC2A10, SLC2A9, SLC35G5, SLC45A2, SLC66A1LP,
SLC7A10, SLC7A14, SLFN12, SMC1B, SMCO1, SMCO2, SMCR8, SMCR9, SMIM24, SNAR-D, SNAR-E, SNAR-F, SNHG4, SNIP1, SNORA11B, SNORA70C, SNORA70G, SNORA84, SNORD115-1, SNORD115-2, SNORD115-3, SNORD116-1, SNORD116-10, SNORD116-11, SNORD116-12,
SNORD116-13, SNORD116-14, SNORD116-15, SNORD116-16, SNORD116-17, SNORD116-18, SNORD116-19, SNORD116-2, SNORD116-20, SNORD116-3, SNORD116-4, SNORD116-5, SNORD116-6, SNORD116-7, SNORD116-8, SNORD116-9, SNORD12, SNORD12B, SNORD12C, SNRPB2, SNX16, SNX18, SNX19, SNX32, SOWAHA,
SOX30, SP5, SPACA9, SPAG17, SPATA18, SPATA31H1, SPATA41, SPATA45, SPDEF, SPDYA, SPESP1, SPHK1, SPINK8, SPOCD1, SPOP, SPSB4, SREBF2, SRL, SRPRB, SRSF10, SRSF6, SSH1, SSTR1, SSUH2, SSX5,
ST20, ST20-AS1, ST20-MTHFS, ST8SIA1, ST8SIA6, STAT1, STK32C, STK38L, STON2, STOX2, STRA6, SUCLG2, SULT1C3, SUMO1P3, SUMO3, SUN5, SUPT6H, SVIP, SWAP70, SYCE2, SYCP1, SYN3, SYNGR4, SYNM, SYNPR,
SYT13, SYT6, TADA1, TAF13, TAF7, TAF7L, TAFA1, TAOK2, TARM1, TAS2R31, TAS2R4, TASOR, TASOR2, TATDN2, TBCD, TBCK, TBR1, TC2N, TCERG1, TCF25, TCHH, TDP1, TDP2, TDRD10, TDRD5,
TDRD7, TERC, TERF1, TESK2, TEX10, TEX22, TEX28, TEX30, TEX55, TFG, TFPI, THAP12, THAP4, THEM4, THOC5, THOP1, THUMPD3, TIGD1, TIGD7, TIMCC, TKTL1, TLCD4, TLR1, TLR4, TLR7,
TMC5, TMED1, TMED8, TMEM106C, TMEM108, TMEM132A, TMEM132B, TMEM139, TMEM143, TMEM14C, TMEM174, TMEM185B, TMEM218, TMEM263, TMEM277P, TMEM41A, TMEM43, TMEM44, TMEM9, TMPRSS12, TMPRSS5, TMPRSS7, TMX2, TMX2-CTNND1, TNFAIP8,
TNK1, TNS4, TOB2P1, TOE1, TOGARAM1, TOLLIP, TOMM6, TOP3A, TOR4A, TOX2, TPGS1, TPK1, TPR, TRA2B, TRAK1, TRANK1, TRAPPC3, TRIL, TRIM38, TRIM44, TRIM5, TRIM68, TRIM71, TRIML2, TRMT10B,
TSC22D1, TSEN15, TSG1, TSPAN2, TSPYL4, TSSK4, TTC19, TTC38, TTC3P1, TTLL2, TTYH1, TUBAL3, TUBB6, TUBG2, TUBGCP3, TUG1, TXNL1, TYMSOS, UBAP2L, UBASH3A, UBE2O, UBE2S, UBE2U, UBLCP1, UGCG,
UGDH, ULBP3, UPB1, UQCRFS1, USF1, USP27X, USP46, UTP11, UXT, VAMP1, VAPA, VASH2, VIPR1, VMO1, VN1R2, VPS29, VSTM2B, WASF3, WDR36, WDR49, WDR76, WNT1, XCR1, XIST, YBX3P1,
YJU2B, YPEL3, ZBED6, ZBTB38, ZC3H11A, ZC3H11D, ZCCHC12, ZCCHC7, ZCWPW1, ZFAND2B, ZFAS1, ZFP28, ZFP3, ZFP37, ZFP41, ZFP69, ZFP69B, ZFR2, ZFYVE27, ZMAT1, ZMYM4, ZMYM6, ZNF114, ZNF117, ZNF12,
ZNF134, ZNF180, ZNF195, ZNF202, ZNF214, ZNF22, ZNF22-AS1, ZNF264, ZNF271P, ZNF274, ZNF280B, ZNF280C, ZNF280D, ZNF281, ZNF300, ZNF300P1, ZNF32, ZNF329, ZNF331, ZNF334, ZNF347, ZNF354C, ZNF362, ZNF397, ZNF404,
ZNF416, ZNF426, ZNF436-AS1, ZNF439, ZNF454, ZNF470, ZNF488, ZNF501, ZNF502, ZNF512, ZNF512B, ZNF514, ZNF540, ZNF542P, ZNF546, ZNF551, ZNF556, ZNF559, ZNF559-ZNF177, ZNF562, ZNF572, ZNF577, ZNF578, ZNF582, ZNF583,
ZNF594, ZNF599, ZNF613, ZNF620, ZNF649, ZNF662, ZNF663P, ZNF669, ZNF676, ZNF677, ZNF678, ZNF683, ZNF69, ZNF702P, ZNF740, ZNF75A, ZNF772, ZNF780A, ZNF80, ZNF841, ZNF847P, ZNF876P, ZNF883, ZNFX1, ZNRF4,
ZPBP, ZPBP2, ZSCAN12P1, ZSCAN18, ZSCAN23, ZSCAN30, ZSCAN31, ZSWIM7

Set: H3K9me3 NT2-D1 hg19
